Kinase: MOS (MOS proto-oncogene, serine/threonine kinase)
Species: Homo sapiens
Database: KEA3, ARCHS4.coexp library
Content: genes co-expressed with the kinase across public RNA-seq samples

Co-expressed genes (300):
SASS6, COX7BP2, CLEC10A, KRT18P1, SPATA2, SH2D4A, JARID2, DPPA2, DNAJC5G, PMS2, ACVR1B, ZAR1, RAD51B, OOEP, ABCC6P1, DNMT1, GPR39, EFNA2, FTH1P23, MAGEA11, EIF4BP3, TCL1B, ZP3, TNXA, CCZ1,
CMTM1, GNAT2, VDAC1P1, DMRTB1, CBX3P9, KRT18P3, DCDC2C, CBX3P1, CCDC27, FOXI1, PROSER1, UNC93A, TMEM252, RPL6P27, EIF4A3P1, TLE6, RIIAD1, WEE2, H1-8, SERPINA9, KHDC3L, ASTL, PCP4L1, SVOPL, TUBB8P7,
NANOS1, TDRD1, NLRP8, THPO, TLX1, ZP2, IWS1, BOD1, FAM13A, DEPDC7, CLK3P2, SUGCT, HMGA1P1, CASP5, SOX15, TUBB8P9, SOHLH2, RNF34, TRIM77, HNRNPA1P8, IPO8, PHEX, NTN3, SLC6A21P, TUBB7P,
HMGA1P8, TUBB8P8, MICAL2, CCR8, RADIL, BMP15, FIGLA, ADAD1, DCDC2, SKOR1, PTENP1, IZUMO1R, OFD1, SKP2, FKBP6, MAGEB1, TECTA, SLC5A11, GSC, OOSP1, OOSP2, GRTP1, TUBBP5, SUPT20HL2, SPDYC,
ZSWIM3, IL17B, POLB, UNKL, MIS18A, ABCC12, USP2, TUBB8, HSF2BP, EPO, WNT3A, OTX2, CHAF1A, ARB2BP, NAA11, RBMX2, KCNK18, NAP1L4P3, PCBP1, SUSD3, ATF4P4, SSU72L3, MKRN6P, RRM2P2, ADRA2B,
GML, SLC38A8, DPPA5, BMP6, PDE8B, GRB7, RBM46, CBX3P5, RPL6P29, DPPA3P2, FOXR1, KPNA7, CDK7, PTCHD3, UBE2Q2, NLRP4, HDAC1P1, TIAM1, VDAC1P11, RPS7, PEX12P1, ANKRD37, TNN, PAIP1, AURKC,
GABRR3, ATP5MC1P3, BCL2L10, ZNF840P, CBX3P4, TUBB8P4, ADRA1B, PKD1L3, TPRXL, IGKV2-10, GNA14, SOCS1, KCNK9, H2AX, TRIM77BP, EIF4E1B, REC114, DTX1, KCTD5, TUBB8P6, AKR1B1P2, EEF1GP8, WNT1, NLRP14, GDF9,
ACCSL, ZP1, PNLDC1, PMS2P3, UNC13C, CCNB3, CCNP, FAM228A, FAM220A, CYP2C60P, ZC2HC1B, NPM2, TACC3, TENT4A, UHRF1, ASS1P11, PAXIP1, WNT6, PCNA, PRR15, IFNL3, OR1E2, ABCD1P3, CFAP58, MYLIP,
PABPN1L, DHH, KRT18P18, OR10J3, MAGEB3, FGF16, SYCP2, GOLGA2P8, IGHEP1, ABCD1P4, SOCS5P3, ABCG8, OR8G5, NLRP13, BAIAP2, MARK2P5, IL22RA2, BTG4, FTH1P10, DPPA3, ZBTB49, TIFA, RPL38, CNTF, MSH4,
AURKA, RPL6P30, HENMT1, DLGAP5, OR51A8P, HIPK4, MIXL1, IRF6, CCZ1B, CASP12, COX5AP2, ZP4, FGF6, ZNF215, PADI6, SLC6A5, ACTL8, TCL1A, HPF1, GRP, IRGM, MEIKIN, MTMR3, CNBD1, FUCA1P1,
MSRA, NCAPD2P1, ZAR1L, FGF21, PLEK2, NLRP9, SAXO1, OR1N1, TUBB8P10, TNFRSF17, XCR1, OR7E24, PRDM10, TRMT44, WNT10A, EBLN1, TUBB8B, PARL, CXCR5, CHEK1, NLRP5, PRKACG, TUBA1C, NLRP11, IQUB,
HMGA1P3, EIF3KP2, H1-1, TNFSF12-TNFSF13, GTF2A1L, RPL23AP68, ARMC2, GNA11, TUBB8P11, OR8G3, DPPA3P1, GGACT, PTTG1, CCDC15, UTF1, GEMIN5, FTHL17, CD40, ABCB4, COX7BP1, ABCD1P5, TESC, SLC22A2, EMX1, BMF
